Relations of Homo sapiens EPAS1 in curated interaction databases, through Pathway Commons

EPAS1 interacts with AKAP8L (BioGRID) [PMID 23275444]; APC (IntAct/BioGRID) [PMID 20936779]; ARID1B (BioGRID) [PMID 23275444]; ARNT (BIND/IntAct/DIP/BioGRID/HPRD) [PMID 9079689, 9113979, 9576906, 9704006, 11018023, 14668441 and 12 more]; ARNT2 (IntAct/BioGRID) [PMID 20211142, 23275444]; ATF2 (BIND) [PMID 15546613]; BAG2 (BioGRID) [PMID 23275444]; BATF (BioGRID) [PMID 23661758]; BATF2 (BioGRID) [PMID 23661758]; BATF3 (BioGRID) [PMID 23661758]; BBS1 (IntAct/BioGRID) [PMID 18000879]; BBS2 (IntAct/BioGRID) [PMID 18000879]; BBS4 (IntAct/BioGRID) [PMID 18000879]; BCL7C (BioGRID) [PMID 23275444]; BMAL1 (IntAct/BioGRID/HPRD) [PMID 9576906, 11018023, 32296183]; BMAL2 (IntAct/BioGRID/HPRD) [PMID 11018023, 32296183]; CHD4 (BioGRID) [PMID 32699137]; CNOT1 (BioGRID) [PMID 23275444]; CNOT10 (BioGRID) [PMID 23275444]; CNOT7 (BioGRID) [PMID 23275444]; CREB3L1 (BioGRID) [PMID 26558437]; CREBBP (BioGRID) [PMID 23275444, 25689462]; CSTA (IntAct/BioGRID) [PMID 24981860]; CTNNB1 (BioGRID) [PMID 23275444]; CUL2 (IntAct/BioGRID) [PMID 24981860].
EPAS1 interacts with DBP (BioGRID) [PMID 23661758]; DCAF7 (BioGRID) [PMID 23275444]; DDIT3 (BioGRID) [PMID 23661758]; DDX23 (BioGRID) [PMID 34079125]; DNAJA2 (BioGRID) [PMID 23275444]; DPF2 (BioGRID) [PMID 23275444]; DPY30 (BioGRID) [PMID 23275444]; DROSHA (IntAct) [PMID 26766590]; E2F1 (BIND) [PMID 11799067]; E2F4 (BIND) [PMID 11799066, 11799067, 15525513, 15782160]; EGLN1 (IntAct/BioGRID/HPRD) [PMID 15474027, 16407130, 17353276, 19147576, 19208626, 23275444 and 2 more]; EGLN2 (IntAct/BioGRID/HPRD) [PMID 15474027, 17353276, 23275444]; EGLN3 (IntAct/BioGRID/HPRD) [PMID 15474027, 17353276, 17684156, 17986458, 23275444]; EIF3E (IntAct/HPRD) [PMID 17324924]; EIF4A1 (IntAct/DIP) [PMID 22678294]; EIF4E2 (IntAct/DIP) [PMID 22678294]; ELAVL1 (BioGRID) [PMID 19322201]; ELK1 (BioGRID) [PMID 16740701]; ELOB (IntAct/BioGRID) [PMID 23275444, 24981860]; ELOC (IntAct/BioGRID) [PMID 24981860]; ELP1 (BioGRID) [PMID 23275444]; EMD (BioGRID) [PMID 23275444]; EP300 (IntAct/BioGRID/HPRD) [PMID 15261140, 22807441, 23275444, 25689462]; ESR1 (BioGRID) [PMID 27323688]; ETS1 (BioGRID) [PMID 12464608].
EPAS1 interacts with ETV4 (BioGRID) [PMID 22075993]; EWSR1 (BioGRID) [PMID 21988832]; F12 (BioGRID) [PMID 21512133]; FBP1 (IntAct/DIP) [PMID 25043030]; FLI1 (BIND) [PMID 15735734]; GCM1 (BIND) [PMID 15864327]; GTF3C3 (BioGRID) [PMID 23275444]; H2AC4 (IntAct/BioGRID) [PMID 24981860]; H2AC8 (IntAct/BioGRID) [PMID 24981860]; HDAC1 (BioGRID) [PMID 33591636]; HDAC2 (BioGRID) [PMID 33591636]; HIF1A (BioGRID) [PMID 23275444]; HIF3A (BioGRID) [PMID 17998805]; HSP90AA1 (BioGRID) [PMID 15319539, 34931765]; HSPA4 (BioGRID) [PMID 19940151]; ICAM1 (BioGRID) [PMID 25879517]; IKBKB (BioGRID) [PMID 26500060]; IKBKG (BioGRID) [PMID 15653678, 26500060]; JUN (BIND/BioGRID) [PMID 15546613, 23661758, 25879517]; JUP (BioGRID) [PMID 33591636]; KDM1A (BioGRID) [PMID 23275444]; KIF23 (BioGRID) [PMID 31586073]; KLF6 (BioGRID) [PMID 25879517]; KLHL20 (BioGRID) [PMID 21888897]; KMT2A (BIND) [PMID 15960974].
EPAS1 interacts with KPNA1 (BioGRID) [PMID 18187047]; KPNA3 (BioGRID) [PMID 18187047]; KPNA5 (BioGRID) [PMID 18187047]; KPNA6 (BioGRID) [PMID 18187047]; KPNB1 (BioGRID) [PMID 18187047]; LAMP1 (BioGRID) [PMID 24998849]; MAP1LC3A (BioGRID) [PMID 24998849]; MAX (IntAct/BioGRID/HPRD) [PMID 17418410]; MCM3 (BioGRID) [PMID 21658608]; MCM7 (BioGRID) [PMID 21658608]; MED1 (BioGRID) [PMID 23275444]; MED10 (BioGRID) [PMID 23275444]; MED11 (BioGRID) [PMID 23275444]; MED12 (BioGRID) [PMID 23275444]; MED14 (BioGRID) [PMID 23275444]; MED15 (BioGRID) [PMID 23275444]; MED16 (BioGRID) [PMID 23275444]; MED17 (BioGRID) [PMID 23275444]; MED18 (BioGRID) [PMID 23275444]; MED20 (BioGRID) [PMID 23275444]; MED22 (BioGRID) [PMID 23275444]; MED23 (BioGRID) [PMID 23275444]; MED24 (BioGRID) [PMID 23275444]; MED25 (BioGRID) [PMID 23275444]; MED26 (BioGRID) [PMID 23275444].
EPAS1 interacts with MED27 (BioGRID) [PMID 23275444]; MED29 (BioGRID) [PMID 23275444]; MED4 (BioGRID) [PMID 23275444]; MED7 (BioGRID) [PMID 23275444]; MED8 (BioGRID) [PMID 23275444]; MEF2C (IntAct/BioGRID) [PMID 20936779]; MITF (BioGRID) [PMID 23275444]; MYBL2 (BioGRID) [PMID 28394947]; NCAPD3 (BioGRID) [PMID 23275444]; NDN (BioGRID) [PMID 23785149]; NPM1 (BioGRID) [PMID 23402259]; NR3C1 (BioGRID) [PMID 26825173]; OR6K3 (IntAct/BioGRID) [PMID 24981860]; OTUD7B (BioGRID) [PMID 32461361]; PDK1 (IntAct) [PMID 17024177]; PHB1 (BioGRID) [PMID 23275444]; PHB2 (BioGRID) [PMID 23275444]; PIAS2 (IntAct) [PMID 20661221]; PKM (IntAct) [PMID 21620138]; POLR2A (BIND/IntAct/BioGRID) [PMID 15899964, 24981860]; POLR2C (IntAct/BioGRID) [PMID 24981860]; POLR2D (IntAct/BioGRID) [PMID 24981860]; POLR2E (IntAct/BioGRID) [PMID 24981860]; POLR2G (IntAct/BioGRID) [PMID 24981860]; POLR2H (IntAct/BioGRID) [PMID 24981860].
EPAS1 interacts with POLR2I (IntAct/BioGRID) [PMID 24981860]; PRKD1 (HPRD) [PMID 17024177]; PRKDC (BioGRID) [PMID 35031618]; PRSS1 (IntAct/BioGRID) [PMID 24981860]; PSMB1 (BioGRID) [PMID 23275444]; PSMC3 (BioGRID) [PMID 14556007]; PSMD1 (BioGRID) [PMID 23275444]; PTK6 (BioGRID) [PMID 23928995]; RACK1 (BioGRID) [PMID 34931765]; RARA (BioGRID) [PMID 23402259]; RBL2 (BIND) [PMID 15525513]; RBM4 (IntAct/DIP) [PMID 22678294]; RPRD1B (IntAct/BioGRID) [PMID 24981860]; S100A8 (IntAct/BioGRID) [PMID 24981860]; S100A9 (IntAct/BioGRID) [PMID 24981860]; SIM2 (BIND) [PMID 11782478]; SIN3A (BioGRID) [PMID 23275444]; SIRT1 (BioGRID) [PMID 22807441]; SMAD3 (IntAct/BioGRID/HPRD) [PMID 15231748, 21057546, 25241761]; SMARCA2 (BioGRID) [PMID 23275444]; SMARCA4 (BioGRID) [PMID 23275444]; SMARCB1 (BioGRID) [PMID 23275444]; SMARCC1 (BioGRID) [PMID 23275444]; SMARCC2 (BioGRID) [PMID 23275444]; SOX10 (BioGRID) [PMID 23275444].
EPAS1 interacts with SP1 (IntAct/BioGRID) [PMID 17024177, 22402494]; SPP1 (BioGRID) [PMID 22779921]; SQSTM1 (BioGRID) [PMID 24998849]; SSBP3 (BioGRID) [PMID 23275444]; STAT5A (BioGRID) [PMID 21988832]; STUB1 (BioGRID) [PMID 19940151]; SUMO1 (IntAct) [PMID 20661221]; SUZ12 (BIND) [PMID 15225548]; TAF1 (BIND) [PMID 15899964]; TERF2IP (IntAct/BioGRID) [PMID 21044950]; TET1 (BioGRID) [PMID 25517638]; TFAP2A (BioGRID) [PMID 23275444]; TRIM25 (BioGRID) [PMID 29117863]; TRIM28 (BioGRID) [PMID 35031618]; TRIM33 (BioGRID) [PMID 23275444]; UBC (BioGRID) [PMID 23275444]; USF2 (BioGRID) [PMID 23991099]; USP20 (BioGRID) [PMID 32296183]; USP29 (BioGRID) [PMID 32461361]; USP33 (BioGRID) [PMID 35191554]; USP37 (BioGRID) [PMID 32461361]; USP39 (BioGRID) [PMID 32461361]; USP8 (IntAct) [PMID 24378640]; VHL (BIND/IntAct/BioGRID/HPRD) [PMID 10353251, 10823831, 10878807, 11292862, 11331613, 12604794 and 14 more]; VIRMA (BioGRID) [PMID 29507755].
EPAS1 interacts with WDR5 (BioGRID) [PMID 25517638]; WRNIP1 (BioGRID) [PMID 23275444]; XPO1 (BioGRID) [PMID 23275444]; XRCC5 (BioGRID) [PMID 35031618]; XRCC6 (BioGRID) [PMID 35031618]; YTHDF2 (BioGRID) [PMID 23275444].
EPAS1 is in a complex with ARNT (IntAct/CORUM) [PMID 14681455, 15653678, 23434853, 27721191, 30429208]; BMAL1 (CORUM) [PMID 9576906]; IKBKG (CORUM) [PMID 15653678].